Organism: Homo sapiens
Source: Alliance of Genome Resources disease annotations
Evidence codes: IAGP association of genotype and phenotype

Associated genes (1):
- HADH (hydroxyacyl-CoA dehydrogenase): implicated, IAGP

Disease: familial hyperinsulinemic hypoglycemia 4
A hyperinsulinemic hypoglycemia characterized by autosomal recessive inheritance of hyperinsulinemic hypoglycemia with seizures that has material basis in mutation in the HADH gene on chromosome 4q25.
Identifier: DOID:0070215
Synonyms: HHF4; hyperinsulinemic hypoglycemia due to short chain 3-hydroxylacyl-CoA dehydrogenase deficiency; hyperinsulinism due to glutamodehydrogenase deficiency; hyperinsulinism due to SCHAD deficiency; hyperinsulinism due to short chain 3-hydroxylacyl-CoA dehydrogenase deficiency
Parent terms: is a autosomal recessive disease; is a hyperinsulinemic hypoglycemia
